VPS4A (Homo sapiens): relations recorded in curated interaction databases

VPS4A interacts with ARL8B (IntAct/BioGRID) [PMID 26186194, 28514442]; ATP1A3 (BioGRID) [PMID 26186194]; BABAM1 (IntAct/BioGRID) [PMID 19615732]; BAP1 (BioGRID) [PMID 35446349]; BIRC3 (BioGRID) [PMID 30948266]; BRD1 (BioGRID) [PMID 31753913]; BTF3 (BioGRID) [PMID 33644029]; CCNF (BioGRID) [PMID 36114006]; CENPQ (IntAct/BioGRID) [PMID 26496610]; CFTR (IntAct/BioGRID) [PMID 17110338, 26618866, 31324722, 35156780, 36012204]; CGAS (BioGRID) [PMID 30471916]; CHMP1A (IntAct/DIP/BioGRID/HPRD) [PMID 11559748, 14505570, 16730941, 17928862, 33961781, 35271311]; CHMP1B (BIND/IntAct/DIP/BioGRID/HPRD) [PMID 11559748, 14505570, 16730941, 17928862]; CHMP2A (BIND/IntAct/BioGRID/HPRD) [PMID 14505570, 16730941, 35271311]; CHMP2B (IntAct/DIP) [PMID 17928862]; CHMP3 (IntAct/DIP/BioGRID) [PMID 17146056, 21543490]; CHMP4A (BIND/IntAct/BioGRID/HPRD) [PMID 12860994, 14505569, 14505570, 16730941]; CHMP4B (BIND/IntAct/BioGRID/HPRD) [PMID 12860994, 14505570, 16730941]; CHMP4C (BIND/IntAct/DIP/BioGRID/HPRD) [PMID 14505570, 24814515]; CHMP5 (BioGRID) [PMID 21543490, 35271311]; CIT (BioGRID) [PMID 31586073]; CLEC16A (BioGRID) [PMID 36538041]; CLIC3 (IntAct/BioGRID) [PMID 32296183]; CUL3 (BioGRID) [PMID 35563538]; DUSP12 (BioGRID) [PMID 27432908].
VPS4A interacts with DUSP2 (BioGRID) [PMID 27432908]; DUSP6 (BioGRID) [PMID 27432908]; EGLN3 (BioGRID) [PMID 26972000]; EP300 (BioGRID) [PMID 33742100]; FBXO6 (BioGRID) [PMID 22268729]; HGS (BioGRID) [PMID 14602072]; INS (BioGRID) [PMID 32457219]; INTU (IntAct/BioGRID) [PMID 27173435]; IRF7 (IntAct/BioGRID) [PMID 30833792]; IST1 (BioGRID) [PMID 26344197, 33961781, 35271311]; KCND3 (BioGRID) [PMID 17725712]; KMT2E (BioGRID) [PMID 26678539]; LAMTOR1 (BioGRID) [PMID 36476874]; LMBR1L (BioGRID) [PMID 31073040]; LRRK2 (IntAct) [PMID 24725412, 31046837]; LZTR1 (BioGRID) [PMID 30442762]; MAP4K1 (BioGRID) [PMID 32640226]; MAPT (IntAct) [PMID 26269332]; METTL3 (IntAct/BioGRID) [PMID 29507755]; MFSD4A (BioGRID) [PMID 33961781]; MMGT1 (BioGRID) [PMID 27342126]; MYC (BioGRID) [PMID 29467282, 35013218]; NABP2 (IntAct/BioGRID) [PMID 26496610]; NFKB1 (IntAct) [PMID 20195357]; NPC1 (BioGRID) [PMID 16757520].
VPS4A interacts with OGT (BioGRID) [PMID 32994395]; PCBP4 (BioGRID) [PMID 33961781]; PDCD6IP (IntAct) [PMID 17853893]; PHETA1 (BioGRID) [PMID 33961781]; PLEKHA4 (BioGRID) [PMID 31091453]; PRKN (BioGRID) [PMID 35256949]; RHEB (BioGRID) [PMID 26186194]; RIPK4 (IntAct/BioGRID) [PMID 26972000]; RND2 (HPRD) [PMID 11931639]; RYBP (IntAct) [PMID 34316702]; SH3KBP1 (BioGRID) [PMID 25005938]; SLC15A3 (IntAct/BioGRID) [PMID 30833792]; SLC16A11 (IntAct) [PMID 28666119]; SNRNP70 (BioGRID) [PMID 29802200]; SPRTN (BioGRID) [PMID 33567341]; THTPA (BioGRID) [PMID 33961781]; TMEM248 (IntAct/BioGRID) [PMID 26496610]; TRIM13 (BioGRID) [PMID 32614325]; TRIM25 (BioGRID) [PMID 29117863]; TRIM67 (BioGRID) [PMID 36215168]; TUBA1A (IntAct) [PMID 17853893]; UNC93B1 (IntAct/BioGRID) [PMID 30833792]; VPS4B (IntAct/BioGRID/HPRD) [PMID 11563910, 26186194, 28514442, 33961781]; VTA1 (IntAct/BioGRID) [PMID 20164219, 26186194, 28514442, 33961781]; ZFYVE19 (IntAct/DIP/BioGRID) [PMID 24814515, 26186194, 28514442, 33961781, 35271311].
VPS4A interacts with ZRANB1 (BioGRID) [PMID 35944360].
VPS4A is in a complex with VPS4B (IntAct) [PMID 14681455, 21925211].